histone methyltransferase binding
Xenopus tropicalis, Gene Ontology annotations

Binding to a histone methyltransferase enzyme.

Identifier: GO:1990226
Parent terms: is a enzyme binding
Aspect: molecular function
Evidence codes: IBA biological aspect of ancestor; IEA electronic annotation

Genes annotated directly (3):
- prdm12 (PR domain containing 12): enables, IBA
- prdm4 (PR domain 4): enables, IEA
- resf1 (retroelement silencing factor 1): enables, IBA
